Common variable immunodeficiency
Homo sapiens, Enrichr library Jensen DISEASES

Set type: genes associated with a disease
Resource: http://diseases.jensenlab.org/

Genes (9):
CD19 PRKCD TNFRSF13B MS4A1 ICOS NFKB2 CD81 TNFRSF13C LRBA
